Organism: Homo sapiens
Source: Harmonizome dataset HMDB Metabolites of Enzymes
Set type: metabolite
Association: protein-metabolite associations by manual literature curation
Measurement: association by literature curation

Genes (34):
- PNPLA4 (patatin like domain 4, phospholipase and triacylglycerol lipase)
- CPT2 (carnitine palmitoyltransferase 2)
- CES1 (carboxylesterase 1)
- LIPE (lipase E, hormone sensitive type)
- MOGAT3 (monoacylglycerol O-acyltransferase 3)
- LIPF (lipase F, gastric type)
- MOGAT1 (monoacylglycerol O-acyltransferase 1)
- CD36 (CD36 molecule (CD36 blood group))
- LIPA (lipase A, lysosomal acid type)
- PLB1 (phospholipase B1)
- APOA1 (apolipoprotein A1)
- DGAT2 (diacylglycerol O-acyltransferase 2)
- MTTP (microsomal triglyceride transfer protein)
- PNLIPRP2 (pancreatic lipase related protein 2 (gene/pseudogene))
- SLC27A1 (solute carrier family 27 member 1)
- CEL (carboxyl ester lipase)
- APOA5 (apolipoprotein A5)
- PNLIP (pancreatic lipase)
- LPL (lipoprotein lipase)
- P4HB (prolyl 4-hydroxylase subunit beta)
- APOC3 (apolipoprotein C3)
- CETP (cholesteryl ester transfer protein)
- LIPC (lipase C, hepatic type)
- MGLL (monoglyceride lipase)
- APOA4 (apolipoprotein A4)
- CPT1A (carnitine palmitoyltransferase 1A)
- MOGAT2 (monoacylglycerol O-acyltransferase 2)
- PNPLA3 (patatin like domain 3, 1-acylglycerol-3-phosphate O-acyltransferase)
- PNLIPRP1 (pancreatic lipase related protein 1)
- APOE (apolipoprotein E)
- APOB (apolipoprotein B)
- CPT1B (carnitine palmitoyltransferase 1B)
- LIPG (lipase G, endothelial type)
- DGAT1 (diacylglycerol O-acyltransferase 1)

Gene set: TG(22:4(7Z,10Z,13Z,16Z)/20:4(8Z,11Z,14Z,17Z)/o-18:0)
Link: http://www.hmdb.ca/metabolites/HMDB54873
